Set: Autodegradation of Cdh1 by Cdh1:APC/C
Species: Homo sapiens
Database: Harmonizome dataset Reactome Pathways 2014
Link: http://www.reactome.org/PathwayBrowser/#/R-HSA-174084
Set type: pathway

Genes (60):
ANAPC1, ANAPC10, ANAPC11, ANAPC2, ANAPC4, ANAPC5, ANAPC7, CDC16, CDC23, CDC26, CDC27, FZR1, PSMA1, PSMA2, PSMA3, PSMA4, PSMA5, PSMA6, PSMA7, PSMB1, PSMB10, PSMB2, PSMB3, PSMB4, PSMB5,
PSMB6, PSMB7, PSMB8, PSMB9, PSMC1, PSMC2, PSMC3, PSMC4, PSMC5, PSMC6, PSMD1, PSMD10, PSMD11, PSMD12, PSMD13, PSMD14, PSMD2, PSMD3, PSMD4, PSMD5, PSMD6, PSMD7, PSMD8, PSMD9, PSME1,
PSME2, PSME3, PSMF1, RPS27A, UBA52, UBB, UBC, UBE2C, UBE2D1, UBE2E1
